# alsterpaullone 2-cyanoethyl

Organism: Homo sapiens
Source: Probes & Drugs

Targets (7):
- CDK1 (cyclin dependent kinase 1): inhibitor; biochemical pActivity 9.64
- CDK5 (cyclin dependent kinase 5): biochemical pActivity 7.52
- FLT4 (fms related receptor tyrosine kinase 4): biochemical pActivity 6.0
- GSK3B (glycogen synthase kinase 3 beta): inhibitor; biochemical pActivity 9.1
- KDR (kinase insert domain receptor): biochemical pActivity 6.0
- PDGFRB (platelet derived growth factor receptor beta): biochemical pActivity 6.5
- SRC (SRC proto-oncogene, non-receptor tyrosine kinase): biochemical pActivity 6.5
